riboflavin metabolic pathway
Rattus norvegicus, Rat Genome Database Pathway Ontology annotations

Those metabolic reactions involving riboflavin, also known as vitamin B2 - a water-soluble vitamin. B2 occurs in several products and is a precursor for flavin coenzymes.

Identifier: PW:0000137
Parent terms: is a metabolic pathway of cofactors, vitamins, nutrients
Evidence codes: IEA electronic annotation; ISO sequence orthology

Genes annotated directly: IEA from KEGG (7):
Blvrb, Acp4, Acp3, Acp2, Acp5, Enpp3, Acp6

Genes annotated directly: IEA from KEGG; ISO from SMPDB (5):
Tyr Flad1 Acp1 Rfk Enpp1
